Gene set: Heparan sulfate/heparin (HS-GAG) metabolism
Species: Homo sapiens
Database: Harmonizome dataset Reactome Pathways 2024
Link: https://reactome.org/PathwayBrowser/#/R-HSA-1638091
Set type: pathway
Association: protein-pathway associations from curated pathways
Measurement: association by literature curation

Genes (57):
EXT1 EXT2 HS3ST6 DCN CSPG4 GPC3 GLB1L2 SDC1 SGSH IDUA SDC2 GPC5 GUSB HS3ST2 IDS HS3ST5 B3GAT2 XYLT2 HS3ST4 HS3ST1 HS2ST1 GLB1L GPC2 XYLT1 NDST3
SDC4 NDST1 B3GALT6 HS6ST3 GLCE SDC3 VCAN NDST2 B3GAT3 GPC1 HS3ST3B1 B4GALT7 GPC4 HS6ST1 SLC35D2 HPSE2 BGN HGSNAT CSPG5 HS6ST2 GLB1L3 HS3ST3A1 HSPG2 GPC6 NAGLU
BCAN NCAN B3GAT1 HPSE GLB1 NDST4 AGRN
